Gene list: Female Sexual Dysfunction
Species: Homo sapiens
Database: Harmonizome dataset DisGeNET Gene-Disease Associations
Link: https://www.disgenet.org/browser/0/1/0/C1112442
Set type: disease
Association: gene-disease associations curated from genetic association studies
Measurement: genetic association by data aggregation from genome-wide association and other genetic association studies

Genes (20):
BDNF, BRD2, CYP11B1, DNAJC6, DRD4, HTRA2, LRRK2, MC4R, NOS3, PARK7, PDE5A, PINK1, PODXL, POR, PRKN, PRL, RTN2, SNCA, UCHL1, VPS13C
